Transcription factor: SKI (SKI proto-oncogene)
Species: Homo sapiens
Database: ChEA3 tissue library, colon
Content: genes co-expressed with the factor in samples of this tissue

Co-expressed genes (300):
MLLT1, SETD1A, PIP5K1C, ABCC1, BCL9L, PRRC2A, CIC, ANKRD52, HCFC1, ZNF512B, ZDHHC8, PLEKHM2, SUFU, RAI1, SF1, POM121C, MAP4, AHDC1, BICD2, SLC41A1, DUSP7, LDB1, POM121, SIN3B, CRAMP1,
GNA12, PRR12, ATN1, PRKACA, MAML1, PIEZO1, PRRC2B, ATXN2L, SUPT6H, WIZ, SRF, CRTC3, ANKRD11, CREBBP, EP400, MTSS2, SETD1B, GNB1, RIPOR1, HDAC7, TRIM8, DENND5A, UPF1, RELA, MAP3K3,
IQSEC1, PACS1, AP3D1, LTBP3, CASC3, SF3A1, BRD4, PHF2, SAMD4B, KHSRP, IFFO2, STRN4, ZC3H18, SEPTIN9, STIMATE, ERF, SLC12A4, ZYX, FGFR1, UBAP2L, NFIC, KDM2A, GNAI2, FUS, POLR2A,
ELK3, ADD1, PHRF1, BAG6, INTS1, PPP1R9B, ATP8B2, NACC1, FBXO10, KMT2B, PPP6R1, TIMP2, BCORL1, CNOT3, MYO9B, TAF3, SPEN, SH3PXD2B, TECTA, TLN1, STX2, ITPRIP, MDC1, PPRC1, MARK4,
MECP2, TGFB1, CHSY1, SH3GL1, CDC25B, TBC1D25, SRCAP, PCNX3, PABPC4, NCOR2, RFLNB, PRPF8, CDR2L, PHC2, KIAA0930, AP2A1, MAP4K4, SRP68, ARID1A, UBE2O, RBMS1, ANXA5, PITPNM2, MAP2K7, FLII,
PIP4K2A, GIT1, DAG1, SRRM2, SSH1, CAV1, ATP11A, RASA3, NFATC1, TOX2, SLC39A13, PTBP1, CSNK1G2, ASB1, TUBB6, ACTR1A, MAPK11, SLC23A2, KMT2D, FLYWCH1, GAS2L1, ADARB1, GTF3C1, NFKB2, MSN,
EIF4G1, TENT4A, TNRC6A, ZFP36L1, ELAVL1, FBRSL1, MAFG, SEC16A, RAB35, MFSD12, DDX24, CARM1, XAB2, NOTCH1, ASAP1, EXOC7, MTCL2, SGSM2, WDR26, LARP1, SPINDOC, CHST15, PDE4A, PI4K2A, DIAPH1,
PIP4K2B, DLG4, KLHL29, UBN1, AIDA, TNRC6C, TEKTIP1, SNAPC4, TCF3, DVL3, SOX12, SDC3, PLPPR2, PLCG1, BRD3, PAK2, EHD2, NXN, ZC3H7B, GRINA, WNK1, MRFAP1, C2CD2, CSNK1E, TBKBP1,
PHC1, REXO1, PBX2, AC108463.2, ZNF142, POFUT2, TMEM240, UBE2Z, NDST1, ARHGEF17, ATXN1L, SMG6, SART1, ASXL1, SCARA3, UBE2R2, XPO6, EML3, QSOX2, KIRREL1, CYB5R3, DCHS1, ZNF275, MMP17, RANGAP1,
ATP13A1, KHDRBS1, CHST7, TNPO2, TBL1X, RBM14, PRKAR1A, SFSWAP, LRRC8C, LAMC1, SNRNP200, SYNGAP1, LRFN1, BRD2, CBX6, PNPLA6, PI4KA, SRM, NUMBL, DHX34, NLGN2, GSK3A, A4GALT, CLCN7, PXDC1,
PHC1P1, SRRT, PKN1, CORO1C, HNRNPD, KLHL18, SELENON, CTIF, INPPL1, ZNF384, FJX1, PTMS, CNN2, LPCAT1, DCAF5, C11orf68, SYDE1, LRFN3, AC068134.10, NCKAP5L, TRIM28, GLIS2, UBQLN2, CNTNAP1, BRPF1,
U2AF2, ARHGDIA, CD81, LRRC8A, ZNF592, CSNK2A2, ZNF746, GALNT18, NBPF8, MAFK, RUSC2, ZC3H7A, SHC1, CAVIN1, TMEM201, PTPN12, SYMPK, GRAMD1A, PLBD2, GANAB, FMNL3, ZNF618, WDR82, RNF40, ACVR1
